STK3 (serine/threonine kinase 3)
Homo sapiens, KEA3, STRING.bind library

Content: physical partners from STRING

Interacting proteins (19):
SAV1, MOB1A, MOB1B, RASSF5, YAP1, RASSF1, LATS2, MAP1B, RASSF4, RASSF2, CRIP1, RASSF6, LATS1, STK4, RASSF3, MOB2, CDK3, MAP1S, KIF3B
